LINC01080
Homo sapiens, Enrichr library lncHUB lncRNA Co-Expression

Set type: genes whose expression correlates most with the named gene across public RNA-seq samples
Resource: https://amp.pharm.mssm.edu/lnchub/

Genes (100):
ADCY2, AHCYL1, ALDOC, AMER2, APC, APC2, ATP1A2, ATP1B2, BAALC, CACNG7, CADM4, CASTOR3P, CDH20, CERS1, CLIP2, CTNND2, DBX2, DCLK2, DTNA, ENHO, FAM107A, FEZ1, FGF1, FMN2, GDF1,
GFAP, GPM6A, GPM6B, GPR37L1, GPR75, GPRC5B, HEPACAM, HEPN1, IL17D, IQCK, JAM2, KCNJ10, KLHL32, LIX1, MIR9-1HG, MLC1, MRO, MTSS2, MTURN, NACC2, NDRG2, NIM1K, NLGN3, PAQR6, PCDHGA1,
PCDHGA10, PCDHGA11, PCDHGA12, PCDHGA2, PCDHGA3, PCDHGA4, PCDHGA5, PCDHGA6, PCDHGA7, PCDHGA8, PCDHGA9, PCDHGB1, PCDHGB2, PCDHGB3, PCDHGB4, PCDHGB5, PCDHGB6, PCDHGB7, PCDHGC3, PCDHGC4, PCDHGC5, PCYT1B, PEA15, PLEKHB1, PMP2,
POU3F2, PPP2R2B, QKI, RAB41, RFTN2, RFX4, RGMA, RND2, SCD5, SCHIP1, SFXN5, SLC1A3, SLCO1C1, SMOX, SNN, SPARCL1, SRI, SYT11, TMOD2, TRIM9, TSC22D4, TTYH1, TUBB2B, VXN, WASF3
